Phenotype: resistance to chemicals: decreased (rhodamine 6G)
Species: Saccharomyces cerevisiae S288C
Database: Saccharomyces Genome Database phenotype annotations
Parent terms: is a resistance to chemicals: decreased

Genes whose perturbation gives this phenotype (3):
- PDR16 (phosphatidylinositol transporter): null, classical genetics PMID:9890948
- SIT4 (type 2A-related serine/threonine-protein phosphatase SIT4): null, classical genetics PMID:20608983
- YOR1 (ATP-binding cassette transporter YOR1): null, classical genetics PMID:17950691
